# regulation of developmental growth

Organism: Mus musculus
Source: Gene Ontology annotations
Aspect: biological process
Further genes annotated only to more specific terms: 401
Evidence codes: IEA electronic annotation; IMP mutant phenotype; ISO sequence orthology

Any process that modulates the frequency, rate or extent of developmental growth.

Genes annotated directly (5):
- Nipbl (NIPBL cohesin loading factor): involved in, IEA; ISO
- Ar (androgen receptor): acts upstream of or within, IMP (regulates developmental growth) PMID:17317769
- Fgfr3 (fibroblast growth factor receptor 3): involved in, IEA
- Dll1 (delta like canonical Notch ligand 1): involved in, IEA
- Fgfr2 (fibroblast growth factor receptor 2): involved in, IEA

Identifier: GO:0048638
Parent terms: is a regulation of growth; is a regulation of developmental process
Regulates: regulates developmental growth
Child terms with annotated genes: regulation of synaptic assembly at neuromuscular junction (11); regulation of axon extension (105); regulation of multicellular organism growth (87); regulation of skeletal muscle tissue regeneration (15); regulation of organ growth (129); regulation of skeletal muscle tissue growth (8); positive regulation of developmental growth (227); negative regulation of developmental growth (120); regulation of collateral sprouting (24); regulation of sprouting of injured axon (6); regulation of unidimensional cell growth (1); regulation of branch elongation involved in ureteric bud branching (3); regulation of chondrocyte hypertrophy (1); regulation of dendrite extension (36); regulation of trophectodermal cell proliferation (1); regulation of epithelium regeneration (3); regulation of cardiac muscle tissue regeneration (2); regulation of antral ovarian follicle growth (2)
